RNA5SP452 (Homo sapiens): relations recorded in curated interaction databases

RNA5SP452 interacts with RIGI (BioGRID) [PMID 32513696].